Cbx3
Mus musculus, miEAA, TransmiR Transcription factors precursor

microRNAs (16):
- mmu-mir-5122
- mmu-mir-760
- mmu-mir-1894
- mmu-mir-1947
- mmu-mir-101c
- mmu-mir-6236
- mmu-mir-6936
- mmu-mir-6899
- mmu-mir-8114
- mmu-mir-6927
- mmu-mir-6546
- mmu-mir-6952
- mmu-mir-8115
- mmu-mir-692-2
- mmu-mir-6905
- mmu-mir-26b
